renal tubular acidosis
Homo sapiens, Harmonizome dataset DISEASES Text-mining Gene-Disease Association Evidence Scores

A renal tubular transport disease characterized by excess levels of acid in the blood, due to a failure of the kidneys to appropriately acidify the urine. (Human Disease Ontology, DOID_14219)

Set type: disease
Association: gene-disease associations from automated text-mining of biomedical literature
Measurement: association by text-mining

Genes (131):
- ATP6V1B1 (ATPase H+ transporting V1 subunit B1)
- OSGEP (O-sialoglycoprotein endopeptidase)
- ATP6V0A4 (ATPase H+ transporting V0 subunit a4)
- SLC4A1 (solute carrier family 4 member 1 (Diego blood group))
- CA2 (carbonic anhydrase 2)
- SLC4A4 (solute carrier family 4 member 4)
- DNAH8 (dynein axonemal heavy chain 8)
- FOXI1 (forkhead box I1)
- AP1M1 (adaptor related protein complex 1 subunit mu 1)
- ATP6V1C2 (ATPase H+ transporting V1 subunit C2)
- SLC12A7 (solute carrier family 12 member 7)
- SLC26A4 (solute carrier family 26 member 4)
- RHCG (Rh family C glycoprotein)
- ATP12A (ATPase H+/K+ transporting non-gastric alpha2 subunit)
- ATP4A (ATPase H+/K+ transporting subunit alpha)
- SLC4A9 (solute carrier family 4 member 9)
- ATP6V1G3 (ATPase H+ transporting V1 subunit G3)
- SLC4A2 (solute carrier family 4 member 2)
- PTH (parathyroid hormone)
- SLC4A8 (solute carrier family 4 member 8)
- SLC26A7 (solute carrier family 26 member 7)
- REN (renin)
- FBXL4 (F-box and leucine rich repeat protein 4)
- UMOD (uromodulin)
- DMBT1 (deleted in malignant brain tumors 1)
- CLCN5 (Cl-/H+ antiporter 5)
- SLC4A1AP (solute carrier family 4 member 1 adaptor protein)
- PC (pyruvate carboxylase)
- SLC4A5 (solute carrier family 4 member 5)
- ATP11A (ATPase phospholipid transporting 11A)
- ATP6V0D2 (ATPase H+ transporting V0 subunit d2)
- AP1M2 (adaptor related protein complex 1 subunit mu 2)
- ODF2 (outer dense fiber of sperm tails 2)
- EGF (epidermal growth factor)
- ALPG (alkaline phosphatase, germ cell)
- ALPP (alkaline phosphatase, placental)
- ALPL (alkaline phosphatase, biomineralization associated)
- SLC26A8 (solute carrier family 26 member 8)
- SLC4A11 (solute carrier family 4 member 11)
- FXYD2 (FXYD domain containing ion transport regulator 2)
- SLC26A3 (solute carrier family 26 member 3)
- SLC26A6 (solute carrier family 26 member 6)
- AQP2 (aquaporin 2)
- OCRL (OCRL inositol polyphosphate-5-phosphatase)
- SLC2A2 (solute carrier family 2 member 2)
- RHBG (Rh family B glycoprotein)
- SLC34A3 (solute carrier family 34 member 3)
- KIF3B (kinesin family member 3B)
- MGAM (maltase-glucoamylase)
- SLC26A5 (solute carrier family 26 member 5)
- EPB42 (erythrocyte membrane protein band 4.2)
- HSPG2 (heparan sulfate proteoglycan 2)
- B2M (beta-2-microglobulin)
- SLC9A3 (solute carrier family 9 member A3)
- SLC26A9 (solute carrier family 26 member 9)
- ATP6V0A1 (ATPase H+ transporting V0 subunit a1)
- AVP (arginine vasopressin)
- SLC12A2 (solute carrier family 12 member 2)
- JAG1 (jagged canonical Notch ligand 1)
- SLC26A2 (solute carrier family 26 member 2)
- RANGAP1 (Ran GTPase activating protein 1)
- AQP1 (aquaporin 1 (Colton blood group))
- FKBP9 (FKBP prolyl isomerase 9)
- CLCNKA (chloride voltage-gated channel Ka)
- FKBP7 (FKBP prolyl isomerase 7)
- FKBP3 (FKBP prolyl isomerase 3)
- FKBP6 (FKBP prolyl isomerase family member 6 (inactive))
- CASR (calcium sensing receptor)
- SLC12A1 (solute carrier family 12 member 1)
- CLCNKB (chloride voltage-gated channel Kb)
- CP (ceruloplasmin)
- KCNJ10 (potassium inwardly rectifying channel subfamily J member 10)
- SLC7A7 (solute carrier family 7 member 7)
- WNK4 (WNK lysine deficient protein kinase 4)
- BTG3 (BTG anti-proliferation factor 3)
- FOXP2 (forkhead box P2)
- EMP1 (epithelial membrane protein 1)
- WNK1 (WNK lysine deficient protein kinase 1)
- VPS33B (VPS33B late endosome and lysosome associated)
- CA4 (carbonic anhydrase 4)
- BIN3 (bridging integrator 3)
- NR3C2 (nuclear receptor subfamily 3 group C member 2)
- FKBP2 (FKBP prolyl isomerase 2)
- PHKA2 (phosphorylase kinase regulatory subunit alpha 2)
- ANK1 (ankyrin 1)
- CANX (calnexin)
- PCK2 (phosphoenolpyruvate carboxykinase 2, mitochondrial)
- ADD3 (adducin 3)
- UBTF (upstream binding transcription factor)
- CA1 (carbonic anhydrase 1)
- VAMP3 (vesicle associated membrane protein 3)
- VDR (vitamin D receptor)
- FKBP10 (FKBP prolyl isomerase 10)
- SLC12A6 (solute carrier family 12 member 6)
- NOTCH2 (notch receptor 2)
- NOTCH2NLA (notch 2 N-terminal like A)
- KCNQ4 (potassium voltage-gated channel subfamily Q member 4)
- PDXP (pyridoxal phosphatase)
- TRPM6 (transient receptor potential cation channel subfamily M member 6)
- ETV5 (ETS variant transcription factor 5)
- SSB (small RNA binding exonuclease protection factor La)
- BGLAP (bone gamma-carboxyglutamate protein)
- BSND (barttin CLCNK type accessory subunit beta)
- CA14 (carbonic anhydrase 14)
- TMPO (thymopoietin)
- WNT11 (Wnt family member 11)
- ALB (albumin)
- TRIM21 (tripartite motif containing 21)
- HOXB7 (homeobox B7)
- NUMA1 (nuclear mitotic apparatus protein 1)
- TCIRG1 (T cell immune regulator 1, ATPase H+ transporting V0 subunit a3)
- IGLV3-9 (immunoglobulin lambda variable 3-9)
- ATP8B1 (ATPase phospholipid transporting 8B1)
- PRKD1 (protein kinase D1)
- PPP3CA (protein phosphatase 3 catalytic subunit alpha)
- INS (insulin)
- KCNQ1 (potassium voltage-gated channel subfamily Q member 1)
- CLDN16 (claudin 16)
- RHAG (Rh associated glycoprotein)
- LYZ (lysozyme)
- FKBP5 (FKBP prolyl isomerase 5)
- ACE (angiotensin I converting enzyme)
- DYNLT1 (dynein light chain Tctex-type 1)
- CUBN (cubilin)
- GYPA (glycophorin A (MNS blood group))
- GJB2 (gap junction protein beta 2)
- CTNS (cystinosin, lysosomal cystine transporter)
- CSF3 (colony stimulating factor 3)
- CD79A (CD79a molecule)
- SCNN1G (sodium channel epithelial 1 subunit gamma)
- UNG (uracil DNA glycosylase)
